Organism: Homo sapiens
Source: DisGeNET, curated associations
Class: Disease or Syndrome

Associated genes (39):
- APOD (apolipoprotein D): score 0.30; CTD; 1 papers
- APP (amyloid beta precursor protein): score 0.30; CTD; 2 papers
- CRYAB (crystallin alpha B): score 0.30; CTD; 1 papers
- EPO (erythropoietin): score 0.30; CTD; 1 papers
- FTH1 (ferritin heavy chain 1): score 0.30; CTD; 1 papers
- GDNF (glial cell derived neurotrophic factor): score 0.30; CTD; 1 papers
- GPX3 (glutathione peroxidase 3): score 0.30; CTD; 1 papers
- GSR (glutathione-disulfide reductase): score 0.30; CTD; 1 papers
- GSTM1 (glutathione S-transferase mu 1): score 0.30; CTD; 1 papers
- GSTM2 (glutathione S-transferase mu 2): score 0.30; CTD; 1 papers
- GSTM4 (glutathione S-transferase mu 4): score 0.30; CTD; 1 papers
- GSTM5 (glutathione S-transferase mu 5): score 0.30; CTD; 1 papers
- HCRT (hypocretin neuropeptide precursor): score 0.30; CTD; 1 papers
- HMOX1 (heme oxygenase 1): score 0.30; CTD; 3 papers
- IL6 (interleukin 6): score 0.30; CTD; 1 papers
- IDO1 (indoleamine 2,3-dioxygenase 1): score 0.30; CTD; 1 papers
- MAPT (microtubule associated protein tau): score 0.30; CTD; 2 papers
- MGST1 (microsomal glutathione S-transferase 1): score 0.30; CTD; 1 papers
- NGF (nerve growth factor): score 0.30; CTD; 1 papers
- NGFR (nerve growth factor receptor): score 0.30; CTD; 1 papers
- SERPINA1 (serpin family A member 1): score 0.30; CTD; 1 papers
- PKD2 (polycystin 2, transient receptor potential cation channel): score 0.30; CTD; 1 papers
- SEPTIN5 (septin 5): score 0.30; CTD; 1 papers
- PSEN1 (presenilin 1): score 0.30; CTD; 1 papers
- ATXN1 (ataxin 1): score 0.30; CTD; 1 papers
- SELENOP (selenoprotein P): score 0.30; CTD; 1 papers
- SNCA (synuclein alpha): score 0.30; CTD; 4 papers
- SOD2 (superoxide dismutase 2): score 0.30; CTD; 3 papers
- SPTAN1 (spectrin alpha, non-erythrocytic 1): score 0.30; CTD; 1 papers
- TBCD (tubulin folding cofactor D): score 0.30; CTD; 1 papers
- VIM (vimentin): score 0.30; CTD; 1 papers
- PDE8B (phosphodiesterase 8B): score 0.30; CTD; 1 papers
- KYNU (kynureninase): score 0.30; CTD; 1 papers
- INA (internexin neuronal intermediate filament protein alpha): score 0.30; CTD; 1 papers
- GSTO1 (glutathione S-transferase omega 1): score 0.30; CTD; 1 papers
- SIRT1 (sirtuin 1): score 0.30; CTD; 2 papers
- TTC19 (tetratricopeptide repeat domain 19): score 0.30; CTD; 1 papers
- AGPAT3 (1-acylglycerol-3-phosphate O-acyltransferase 3): score 0.30; CTD; 1 papers
- PANK2 (pantothenate kinase 2): score 0.30; CTD; 2 papers

Disease: Degenerative Diseases, Spinal Cord
UMLS: C0751733
